Gene list: MP_DECREASED_BONE_TRABECULAR_SPACING
Species: Mus musculus
Database: MSigDB 2026.2.Mm, Mammalian Phenotype Ontology
Description: decrease in the amount of space between trabeculae in cancellous bone
Exact source: MP:0013631

Members (27):
- Ager (advanced glycosylation end product-specific receptor)
- Ccdc154 (coiled-coil domain containing 154)
- Clcn7 (chloride channel, voltage-sensitive 7)
- Col1a1 (collagen, type I, alpha 1)
- Cxxc5 (CXXC finger 5)
- F2r (coagulation factor II thrombin receptor)
- Gulp1 (GULP, engulfment adaptor PTB domain containing 1)
- Ibsp (integrin binding sialoprotein)
- Idua (iduronidase, alpha-L)
- Lgals3 (lectin, galactose binding, soluble 3)
- Lrp4 (low density lipoprotein receptor-related protein 4)
- Mir185 (microRNA 185)
- Mir188 (microRNA 188)
- Nbr1 (NBR1, autophagy cargo receptor)
- Pcdh7 (protocadherin 7)
- Plekhm1 (pleckstrin homology and RUN domain containing M1)
- Rin3 (Ras and Rab interactor 3)
- Selenow (selenoprotein W)
- Sfrp4 (secreted frizzled-related protein 4)
- Slc24a3 (solute carrier family 24 (sodium/potassium/calcium exchanger), member 3)
- Snx10 (sorting nexin 10)
- Socs2 (suppressor of cytokine signaling 2)
- Spon1 (spondin 1, (f-spondin) extracellular matrix protein)
- Sqstm1 (sequestosome 1)
- Tm4sf19 (transmembrane 4 L six family member 19)
- Tnfrsf11a (tumor necrosis factor receptor superfamily, member 11a, NFKB activator)
- Zfp467 (zinc finger protein 467)
